# adenyl ribonucleotide binding

Organism: Homo sapiens
Source: Harmonizome dataset GO Molecular Function Annotations 2015
Set type: molecular function

Interacting selectively and non-covalently with an adenyl ribonucleotide, any compound consisting of adenosine esterified with (ortho)phosphate or an oligophosphate at any hydroxyl group on the ribose moiety. (Gene Ontology, GO_0032559)

Genes (1455):
FES, STK33, CLK4, INSR, CUL9, UBE2E2, AFG2B, KIF26A, ETNK1, ATP10A, EIF2AK1, UBA2, BAZ1B, CHD7, UBE2E3, PIK3R4, UBE2R2, PLK5, DNA2, UBE2O, NAGK, MYH2, MTHFD1, DDX60, SMARCA2,
MAPK12, DDX18, DDX46, TGFBR2, CCT7, AURKC, PSMC3, CHKA, MAP3K7, DDX5, FARS2, CDKL1, FKBP4, ABCF1, DDX27, PIP5KL1, ABL1, RECQL, TRIT1, ZNG1E, STKLD1, CGAS, KIF21A, KIF13B, MERTK,
CDC42BPB, SLFN11, TPX2, TBK1, TAP1, CHD2, EPHA1, DYRK1A, MAP2K4, ACSM3, GRK7, TPK1, MOV10L1, GCK, CAMK2D, VARS1, PMVK, ABCD2, PLK3, PCCA, PRKG2, UBE2C, MASTL, TTBK2, CNBD2,
EPHA5, UBE2J2, ZNG1C, WNK3, OBSCN, ABCA12, MAST3, NADK2, STK17B, NEK1, LIMK2, RHOBTB3, SMC2, ASNS, PRP4K, TOP2A, MAP3K5, ACTC1, MYO3B, MARS1, BUB1, IRAK4, MYH8, QRSL1, CDK2,
MYO7A, MAPK6, ATM, HS3ST5, VPS4B, EPHA8, ATP8B1, MSH4, CDK14, DDX52, ALPK3, NME7, NVL, KIFC3, DNAH12, UBE2Q1, TUT1, MAP3K6, SLFN12, MCM4, TRIB1, NARS2, STK40, CLK3, DGKH,
PRAG1, PDS5B, LMTK2, LRRK1, PKMYT1, TSSK3, ABCC9, NLRP14, TTL, PSTK, MMAB, ATP2C2, EHD2, MDN1, TEC, PI4KB, ACVR1C, DHX35, ERBB4, DNAH3, CDK1, NLRP2, PTK6, KIFC2, EIF4A3,
ACTR2, ABCB4, RAD51B, SLFN5, GMPS, ATP7A, WNK1, SBK2, KIF16B, ABCA3, CLCN7, PRKG1, RBKS, WHR1, CLCN6, KSR2, PDE4D, TEX14, ATP10B, BLM, STK38L, MYO1A, MARK3, ADCY7, HIPK4,
DDX21, PDE2A, DHX34, NDUFA10, GLYCTK, ABCD3, SUCLA2, AURKA, KIF5B, DHX29, ALPK1, PIP5K1A, GSK3B, AARS1, CDK8, AASDH, NMNAT1, GUCY2F, JAK1, VCP, DYNC1LI1, ADCY1, YME1L1, PIK3C2B, SETX,
MUSK, ABCA5, MCM8, TYRO3, TLK1, UBE2D3, KIF4B, ATP4A, PDK1, MELK, AFG1L, NTRK3, CDK15, CAMKK2, ABCA1, DYRK2, DHX40, ENTPD2, EPRS1, GUCY2D, BMX, CSNK2A3, UCK2, DHX30, DDX1,
ATP1A2, UBE2J1, TARS1, DDR1, PRKAG3, DPH6, RECQL5, ATP8B4, PIK3CA, DDX19A, MKKS, P2RX2, MSH3, ATAD2B, ANKK1, ACSF2, RIMKLA, JAK2, ATP13A5, GATC, LIG4, CDC42BPG, KIF23, DDX49, AAK1,
MAGI1, AK9, ERCC6, AFG2A, IP6K1, HCN3, SHPRH, RUNX2, IDH3G, NLRX1, APAF1, PRPS2, MAPK7, GRK2, NRK, PIP5K1B, STK36, MYO5A, HSP90B1, DGKA, ATP2B4, MAP3K1, HLTF, KCNT2, KIF2C,
ABCA13, CDK9, DYRK3, POPDC2, CACNA1B, MYO3A, TCP1, ROCK2, DQX1, DTYMK, ULK2, PRKD1, ABCF2, UBE2D2, KIF4A, HSP90AB1, KIF2B, SBK3, N4BP2, NDUFA13, ROR2, CDK12, NOL9, CDK18, GART,
TSSK4, LIG3, GAK, POPDC1, CDC6, MAST4, CKMT2, YTHDC2, PGK2, PEX6, OAS2, MOCS3, PNCK, PIK3CD, MSH2, FER, MCM2, DMC1, PANK3, DDX50, KIF18B, GLUD1, MCM9, POMK, AK6,
NPTN, PRKAR2A, PRKAA1, CAMK2G, TARS3, CHST12, P2RY1, MCM7, DNAH9, NLRP10, PAN3, ACSM5, NTRK2, NLRC4, CAMK1G, CTPS2, ZNG1B, CAMK2B, UBE2W, UBE2M, HFM1, MAP3K9, AK8, ATP12A, ABCA4,
RAPGEF3, ATP2B3, TWNK, SPEG, TWF2, GK5, ITPK1, MAP3K11, MAT2A, EPHA3, MARS2, TRANK1, RRM1, LCK, CDK19, RNASEL, MAP3K13, RIOK2, PBK, BRIP1, VRK2, GALK1, CHD9, KIF22, DCLK1,
PRKAR1A, MTOR, SMARCA1, STK38, DHX9, NME3, PRKCB, KIF6, PINK1, KHK, FBH1, CCT4, NUBP2, NME5, CDK6, STRADB, RPS6KA2, MAP2K6, ABCF3, PDGFRB, PAPOLB, RYK, DNAH14, HSPA14, PIKFYVE,
SRXN1, SPG7, PANK2, ATP13A4, TRAP1, MCM5, YARS1, P2RY4, HIPK3, STK11, AARS2, DDX43, UBE2A, PKN3, CHD3, CDK13, GRK4, RIGI, TARS2, CILK1, DMPK, PDXK, ADCY2, STRADA, NRBP1,
ATP11B, DCAF1, KIF9, ULK3, CDK20, PRKDC, RARS2, KIF15, NEK9, ATP10D, MAP4K5, ADCY10, MYH13, KIT, MIEF1, ABCG1, HSP90AA1, SLC22A5, CAMK2A, ABCC10, KIF12, ITM2C, GSK3A, HCN1, PAK2,
UBE2D4, MYO1E, KIF19, G3BP1, CLCN4, UBA1, HSPA12A, CERK, MYO15A, DDX10, NUAK2, CSNK1G2, ASCC3, PGK1, FICD, XRCC6, MYO9B, PDE10A, DDX56, IRAK2, FCSK, PTK2B, MAP3K19, NMNAT3, ATR,
CARS1, TSSK6, GUCY2C, PRKCD, CHKB, ENPP1, PDPK1, NEK5, NLRP8, ACSL6, ITK, TWF1, PSKH1, KIF25, SRCAP, PKN2, NME4, BMPR1B, DNAH11, DGKE, PFKM, NPR2, FLAD1, UBE2G2, PPIP5K1,
TP53, DDX59, LMTK1, MST1R, MYLK2, DDX47, HSPA6, HSPA13, ATP13A3, GRK3, CIT, MLH3, KIF3B, TOR2A, ORC4, MYO5C, ULK4, NMRK2, PAPOLA, ATP5F1B, RIOK3, WRNIP1, HELLS, CSNK2A1, DHX32,
IRAK3, GUK1, GRK1, PKDCC, HSPA9, SPHK1, TOR3A, KIF3C, CHD1L, EPHB1, CCT8, WARS2, ATP1A1, NPR1, CDK16, BBS10, DNAH2, NWD1, GET3, MYLK3, ORC1, SGK1, MAPK11, MYH1, KIF5A,
ATP13A1, TRPM4, SIK3, CDK7, DAPK3, PFKFB3, VRK3, UBA3, MVD, RFC5, MAPK3, DDX60L, DDX51, AKT1, TOR1A, ALPK2, CSF1R, CCT8L2, PRPS1L1, DDX17, NLRP1, WEE2, CLPX, TP53RK, RTCB,
TAOK3, NME6, TOP2B, DDX31, ROR1, TAP2, HSPE1-MOB4, ATP2A3, CSNK1D, DDX19B, SMC5, STARD9, MAPK13, CSNK2A2, STK4, BRSK2, ACTB, NADK, ITPKB, PKM, ABCA8, NLK, ADCY9, MYO6, CDKL3,
MAP3K2, PANK4, NLRP7, DDX28, HSPH1, IGF1R, ACVR2A, PYGL, BUB1B, THG1L, ERCC3, UHMK1, MARK4, SPAST, PNPLA8, P2RX6, NLRP6, MYLK4, ACSS3, TYK2, CLPB, EIF2AK3, CSNK1A1, UBA6, ACTR3B,
PLK4, XRCC3, RIOK1, KIF26B, RFC2, TGFBR1, PEBP1, DDX42, MAP2K1, EHD1, SRR, RAPGEF4, FDXACB1, WARS1, ACTR1B, PALM3, CDKL4, CHD1, PMS1, ABCC2, PIP4K2C, HARS1, NLRP4, PIK3C2G, GLUD2,
MYO1F, ACVR1B, ADCK1, P2RX1, HELZ2, DYNC1LI2, DALRD3, STK35, KDR, HSPA8, RUVBL2, PAK3, ACVR1, WEE1, TESK2, CPS1, LIG1, ERCC2, MKI67, YARS2, CAMKV, PDK3, GRK5, SMARCA4, TSSK2,
RPS6KA6, TAOK2, APRT, NLRP5, TLK2, PRKAR1B, ABCG2, BLK, ATP9B, VARS2, CDK3, ABCA9, ABCG5, PDK4, TEP1, ATP6V1B2, NUBPL, ME1, TTBK1, HCN4, SUCLG2, CDKL2, STK17A, TRIB3, NIM1K,
ADCY5, HK1, ACSL3, EPHA10, FIGNL2, GAL3ST4, SRPK2, FARSB, NME8, ACTA1, CCT6A, PI4KA, LONP1, EIF4A1, HCN2, RAD50, SYN1, CMPK1, TESK1, ACTG2, MYH15, DNAH8, BMPR1A, HELQ, GATB,
KIF17, BCS1L, HSPD1, DDX55, PIK3CB, KIFC1, FLT1, INSRR, ATRX, ATP6V1B1, NME9, EGFR, MATK, FGFR1, KALRN, ABCC12, PRKCG, ABCA6, MAP3K15, CDC7, DGKI, SRC, KIF2A, AXL, DGKD,
ATAD5, ABCA10, ACSL1, CFTR, EPHA2, ADCY8, NEK4, IDE, TRIO, ATP6V1A, QARS, EPHB2, ACSBG1, PFKFB1, SMC6, RARS1, NTRK1, SNRNP200, DDX3X, DNAH7, RAD51C, PSKH2, EARS2, NEK2, PSMC1,
MAPKAPK3, SYN3, ACSM1, RPS6KA5, DNAH1, SCYL3, DDX3Y, SARS1, UBE2Q2, SRPK1, DNAH5, MAPK15, LONP2, TBCK, UBE2T, AK2, ABCC8, MYO1C, SKIC2, EHD3, DNAJA3, TTF2, HIPK2, PRKACB, SLFN12L,
CDK17, MYO9A, PKN1, NAXD, SPHK2, NOD1, DDX11, ALDH18A1, HYOU1, MKNK2, NME1, ADCY3, HK3, FPGS, DGKQ, CCT2, DDR2, SRPK3, ILF2, DAPK2, ROS1, RUNX3, PIP5K1C, KIF21B, KIF1A,
CCT5, MAPK9, MCMDC2, ATP8B2, PSMC2, DGKZ, IDNK, PDE11A, PIF1, MAPKAPK2, TIE1, AK7, ITM2B, LARS2, PFKL, WNK4, ATP11A, DCLK2, BMS1, EIF2AK4, DHX58, DDX23, RIPK2, XRCC5, MAP3K20,
STK32B, SEPHS2, P2RX3, AK5, DNAH6, PXK, UPF1, DDX25, RIMKLB, ACTR1A, MOK, NAIP, SMC1A, CLK1, LATS1, HCK, MLH1, TK2, RAF1, COASY, MYO7B, ENTPD3, MAP2K3, ATP5F1D, TENT2,
RAD17, SUPV3L1, TOR1B, POLQ, IRAK1, PKLR, PTK7, RET, AFG3L2, MYH9, BCR, ACSF3, PI4K2B, ACSM6, GRK6, NOLC1, HARS2, MYH3, SLC27A2, MYH14, DHX57, SCN8A, PDK2, IKBKB, DNAJA2,
IFIH1, OXSR1, MYO1D, ATAD3C, PARS2, KIF14, MYH10, MCM6, HKDC1, TIMM44, FANCM, AACS, MAP3K14, TAOK1, STK24, P2RX4, PGS1, ACSS1, FARSA, IPMK, SWAP70, HK2, PEAK1, AKT2, PFKFB2,
NARS1, GLUL, MKNK1, PRKD2, COQ8A, DYRK1B, NLRC3, MYO1B, MAPK1, NEK3, ATAD3A, TSSK1B, OAS3, CHD6, PAPSS2, UBE2QL1, LYN, CKB, DNAJA1, LTK, ACTA2, CCT3, PASK, ALK, TK1,
MAP4K4, ATAD2, ATAD3B, TEK, PIK3CG, RIPK1, KIF27, RP2, MCM3, HSPA5, DSTYK, CHEK1, TOR4A, LIMK1, NOD2, GCLC, PAK4, MAP3K3, NUBP1, PC, PRKCZ, SPO11, NEK11, GNE, CCT6B,
KATNAL2, ERBB3, STK26, PLK1, RAD51, VWA8, DCLK3, MAP3K12, DDX6, CDC42BPA, CLCN3, CNGB1, UBE2H, MLKL, PRKCH, CHTF18, KCNJ8, GTF2F2, UBE2L3, SRMS, BCKDK, CHD4, GARS1, STK16, EPHB6,
ACLY, PIK3C2A, AURKB, PAK6, SMARCAD1, PAPSS1, TTN, PRKAG2, EPB42, ACSS2, ABCB10, RPS6KA4, SEPHS1, PAICS, PRPS1, DAPK1, ATP2B1, ABCB1, DHX15, ABCD4, RPS6KB1, KIAA0232, ERN2, DHX8, H1-7,
NLRC5, NRBP2, ABCC11, RPS6KA1, ACVR2B, MAT1A, PTPA, EIF2AK2, DGKB, DCAKD, ATP2B2, PHKG2, SNRK, ABCB8, ARAF, PRKACG, PRKACA, DGUOK, GSS, SMARCA5, ACSM2B, ATP8A2, RAD54L2, PRKCA, HSPA12B,
PDE3A, PFAS, AMHR2, PRKX, EP400, YES1, RAD54L, PRKCI, LRRK2, MET, CHD8, KCNJ1, TAF1, ENTPD1, ACSL5, SLFN14, STK31, ACACA, KIF3A, PLK2, PPIP5K2, AK1, IPPK, STK32C, KIF1B,
HASPIN, MARK1, PRKAA2, STK3, CMPK2, MAP3K10, WNK2, ABCB11, PDGFRA, SMC3, DYNC2H1, MAPKAPK5, DHX33, KTI12, MAPK8, ABL2, MAP4K3, ULK1, MYO5B, MAGI3, CIITA, EHD4, PMS2, AGK, BBS12,
KCNJ11, KSR1, ACACB, CASK, PAPOLG, SLK, KIF18A, ABCG8, ACTBL2, ZNG1F, RTCA, DNAJA4, LANCL2, SBK1, FASTK, RPS6KC1, CHEK2, CSK, CKM, GPHN, DYNC1H1, PTK2, MOS, AKT3, DNAH10,
NLRP9, SMARCAL1, MAP2K7, UBE2I, UBE2K, PEX1, TRNT1, NLRP11, GK2, CARNS1, TRPM6, PAK1, MAP3K21, ATP13A2, ATP1A4, CAMKK1, MYO16, MCCC2, ABCC1, CAD, MYH7B, GK, ACTR3, ABCB5, KIF24,
ABCC4, HUNK, PI4K2A, DDX39B, MYH6, HSPA4L, IGHMBP2, CLCN5, FGR, BMP2K, FGFR3, SCYL2, MYH11, SYN2, BMPR2, CHUK, NSF, MAPK10, ATP9A, TRPM7, BRSK1, CAMK1, MTHFD1L, ERBB2, CSNK1A1L,
PHKG1, CDK10, SLC22A4, HSPE1, PSMC6, NTPCR, ETNK2, PRKCQ, UBE2Z, TRPV4, VRK1, CYB5R3, ATP2C1, DRC11, TNK1, IP6K2, STK10, ABCB9, FAM20B, CLP1, CARS2, ATP7B, CSNK1G1, LATS2, STING1,
OASL, NMNAT2, KARS1, UBE2E1, LARS1, CDK4, SCYL1, DYRK4, PSMC4, ATP5F1A, UBE2G1, DGKG, FYN, PIP4K2A, ILK, ACVRL1, MVK, EIF2B2, IKBKE, MTREX, MSH5, UBE2N, CAMK1D, NAT10, NLRP12,
TRMU, SIK2, HNRNPU, PDIK1L, CHST15, SLFNL1, HSPA2, UBA5, CHD5, MAP4K2, INO80, DARS1, SMC1B, HELB, MAP3K4, PSMC5, GALK2, BRAF, UBE2F, TNIK, DDX41, KIF20B, OAS1, TTK, DCK,
MAK, STK25, BTAF1, MYH7, RENBP, RUVBL1, MYO1G, FIGNL1, MYH4, NMRK1, ERN1, UBE2D1, SMG1, KIF7, SYK, CDKL5, NLRP13, ITPKA, ACSBG2, SMCHD1, ATP1A3, PIP4K2B, TDRD9, HSPA4, DHX38,
MOV10, FBP1, CSNK1G3, DICER1, ADCK2, FLT3, PIM2, JAK3, UBE2U, CNGA2, ASS1, ADK, XRCC2, WRN, DDX53, TKFC, HLCS, UCKL1, CDK5, HSPA1L, EPHA6, TXK, CTPS1, UBE2B, KIF11,
NUAK1, STK39, ZAP70, GAL3ST3, ENTPD8, PDE4A, EPHB4, KIF20A, ATP8A1, MYO18A, PRKCE, RAPGEF2, ABCE1, NEK10, PNKP, MAP2K5, EPHA7, RFC4, CNGA4, KCNJ10, DHX37, MCCC1, MAP3K8, MSH6, FGFR4,
STYK1, SGK2, MAPK4, CLK2, RPS6KB2, ABCA7, DHX16, RAD51D, NEK7, CDK11B, ZRANB3, TRIP13, MAP2K2, PIK3C3, ATP11C, PDE4B, PIM1, ACSM4, PRKAR2B, PCCB, IARS1, MAP4K1, PRKAG1, FLT4, ADCY6,
ABCB7, RIPK3, MAST1, THRAP3, P2RX7, ACSM2A, ROCK1, NADSYN1, ACTG1, NLRP3, PIM3, CDC34, ZNG1A, ABCC5, NAV2, ERCC6L2, DDX4, DDX24, CENPE, ABCC3, SLFN13, CAMK4, ABCD1, AK3, RFK,
SHPK, DGKK, RFC1, SARS2, ABCC6, RUNX1, ATP8B3, BTK, EPHB3, RTEL1, DHX36, P2RX5, VPS4A, MARK2, RPS6KA3, ACTR3C, MYO18B, DDX54, ABCB6, MINK1, TRPV1, FIGN, RPS6KL1, ATAD1, NEK6,
IARS2, XYLB, PFKP, HIPK1, KATNAL1, ACSL4, DARS2, KATNA1, PAK5, SLC27A5, ABCG4, MAPK14, ERCC6L, CDK11A, MYO19, ABCA2, ATP2A1, FRK, OLA1, STK32A, EIF4A2, MTPAP, PANK1, MAST2, RAD54B,
ADCY4, FGFR2, UBA7, UCK1, LMTK3, KIF1C, MYO10, ATP2A2, EPHA4, ATP6AP1, ACTR8, TDRD12, UBE2S, ORC5, KIF13A, NEK8, PFKFB4, SMC4, DDX39A, IP6K3, OPLAH, KIF5C, DDX20, LRGUK, ITPKC,
RECQL4, ACOT12, TNK2, MYLK, PRKD3

Link: http://amigo.geneontology.org/amigo/term/GO:0032559
